lysosomal lumen acidification
Danio rerio, Gene Ontology annotations

Any process that reduces the pH of the lysosomal lumen, corresponding to an increase in hydrogen ion concentration.

Identifier: GO:0007042
Synonyms: lysosome pH reduction
Parent terms: is a vacuolar acidification
Aspect: biological process
Evidence codes: IBA biological aspect of ancestor

Genes annotated directly (3):
- atp6v1h (ATPase H+ transporting V1 subunit H): involved in, IBA
- cln6a (CLN6 transmembrane ER protein a): involved in, IBA
- snapin (SNAP associated protein): involved in, IBA
